Organism: Homo sapiens
Source: miEAA, GO Annotations indirect mature

microRNAs (61):
- hsa-let-7a-5p
- hsa-let-7b-5p
- hsa-let-7e-5p
- hsa-let-7i-5p
- hsa-miR-103a-3p
- hsa-miR-107
- hsa-miR-124-3p
- hsa-miR-125b-5p
- hsa-miR-1277-5p
- hsa-miR-1295b-3p
- hsa-miR-148a-3p
- hsa-miR-155-5p
- hsa-miR-15a-5p
- hsa-miR-15b-5p
- hsa-miR-16-5p
- hsa-miR-186-3p
- hsa-miR-193b-3p
- hsa-miR-195-5p
- hsa-miR-205-5p
- hsa-miR-2053
- hsa-miR-24-3p
- hsa-miR-301a-5p
- hsa-miR-301b-5p
- hsa-miR-302a-3p
- hsa-miR-31-5p
- hsa-miR-3161
- hsa-miR-3617-5p
- hsa-miR-3664-5p
- hsa-miR-3910
- hsa-miR-410-3p
- hsa-miR-424-5p
- hsa-miR-4256
- hsa-miR-4310
- hsa-miR-4468
- hsa-miR-4670-3p
- hsa-miR-4714-5p
- hsa-miR-4747-3p
- hsa-miR-4750-3p
- hsa-miR-488-5p
- hsa-miR-495-3p
- hsa-miR-497-5p
- hsa-miR-514a-5p
- hsa-miR-548aa
- hsa-miR-548ap-3p
- hsa-miR-548as-3p
- hsa-miR-548at-3p
- hsa-miR-548ay-3p
- hsa-miR-548t-3p
- hsa-miR-556-3p
- hsa-miR-5585-5p
- hsa-miR-5688
- hsa-miR-590-3p
- hsa-miR-599
- hsa-miR-641
- hsa-miR-6507-5p
- hsa-miR-663a
- hsa-miR-6838-5p
- hsa-miR-7157-5p
- hsa-miR-766-3p
- hsa-miR-92a-3p
- hsa-miR-935

microRNA set: positive regulation of mitotic sister chromatid segregation (GO:0062033)
